high grade glioma
Caenorhabditis elegans, Alliance of Genome Resources disease annotations

A cell type cancer that has material basis in glial cells and is located in brain or located in spine.

Identifier: DOID:3070
Synonyms: glial cell tumor; glial cell tumors; glioma; gliomas; malignant glioma; malignant gliomas
Parent terms: is a cell type cancer; is a spinal disease; is a brain cancer; is a bone cancer
Child terms with annotated genes: brain glioma (18); diffuse midline glioma, H3 K27-altered (2); dysembryoplastic neuroepithelial tumor (1); malignant astrocytoma (144); oligodendroglioma (3); brain stem glioma (1); mixed glioma (1)
Evidence codes: IEA electronic annotation; ISO sequence orthology

Associated genes (145):
- aap-1 (SH2 domain-containing protein): marker via orthology, IEA based on PIK3R3 (Hsa)
- aat-1 (Large neutral amino acids transporter small subunit 1): implicated via orthology, IEA based on Slc7a5 (Rno)
- aat-2 (Amino Acid Transporter): implicated via orthology, IEA based on Slc7a5 (Rno)
- aat-3 (Large neutral amino acids transporter small subunit 1): implicated via orthology, IEA based on Slc7a5 (Rno)
- age-1 (Phosphatidylinositol 3-kinase age-1): implicated via orthology, IEA based on Pi3K92E (Dme)
- akt-1 (Serine/threonine-protein kinase akt-1): implicated via orthology, IEA based on Akt2 (Rno) | marker via orthology, IEA based on AKT2 (Hsa)
- akt-2 (Serine/threonine-protein kinase akt-2): implicated via orthology, IEA based on Akt2 (Rno) | marker via orthology, IEA based on AKT2 (Hsa)
- aspm-1 (Calponin-homology (CH) domain-containing protein): marker via orthology, IEA based on ASPM (Hsa)
- atg-7 (Ubiquitin-like modifier-activating enzyme ATG7): implicated via orthology, IEA based on Atg7 (Rno)
- bir-1 (Chromosomal passenger complex protein bir-1): marker via orthology, IEA based on Birc5 (Rno)
- bir-2 (Baculoviral IAP repeat-containing protein bir-2): marker via orthology, IEA based on Birc5 (Rno)
- cav-1 (Caveolin;Caveolin-1): marker via orthology, IEA based on Cav1 (Rno), Cav2 (Rno)
- cdk-4 (Cyclin-dependent kinase 4 homolog): marker via orthology, IEA based on CDK6 (Hsa); IEA based on CDK4 (Hsa) | implicated via orthology, IEA based on CDK6 (Hsa)
- ceh-30 (Homeobox protein ceh-30): marker via orthology, IEA based on BARHL1 (Hsa)
- ceh-31 (Homeobox protein ceh-31): marker via orthology, IEA based on BARHL1 (Hsa)
- chaf-1 (Chromatin assembly factor 1 subunit A dimerization domain-containing protein): implicated via orthology, IEA based on CHAF1A (Hsa)
- chaf-2 (CAF1B/HIR1 beta-propeller domain-containing protein): marker via orthology, IEA based on CHAF1B (Hsa)
- cki-2 (Cyclin-dependent kinase inhibitor domain-containing protein): implicated via orthology, IEA based on CDKN1A (Hsa)
- ckk-1 (Calcium/calmodulin-dependent protein kinase kinase): marker via orthology, IEA based on CAMKK2 (Hsa)
- cpr-1 (Gut-specific cysteine proteinase): implicated via orthology, IEA based on Ctsb (Rno)
- cpr-2 (Peptidase C1A papain C-terminal domain-containing protein): implicated via orthology, IEA based on Ctsb (Rno)
- cpr-3 (Cathepsin B-like cysteine proteinase 3): implicated via orthology, IEA based on Ctsb (Rno)
- cpr-4 (Cathepsin B-like cysteine proteinase 4): implicated via orthology, IEA based on Ctsb (Rno)
- cpr-5 (Cathepsin B-like cysteine proteinase 5): implicated via orthology, IEA based on Ctsb (Rno)
- cpr-6 (Cathepsin B-like cysteine proteinase 6): implicated via orthology, IEA based on Ctsb (Rno)
- cpr-8 (Peptidase C1A papain C-terminal domain-containing protein): implicated via orthology, IEA based on Ctsb (Rno)
- cpr-9 (Peptidase C1A papain C-terminal domain-containing protein): implicated via orthology, IEA based on Ctsb (Rno)
- cyd-1 (G1/S-specific cyclin-D): implicated via orthology, IEA based on CCND1 (Hsa) | marker via orthology, IEA based on CCND1 (Hsa)
- cyp-23A1 (CYtochrome P450 family): implicated via orthology, IEA based on CYP2E1 (Hsa)
- cyp-33A1 (CYtochrome P450 family): implicated via orthology, IEA based on CYP2E1 (Hsa)
- cyp-33B1 (CYtochrome P450 family): implicated via orthology, IEA based on CYP2E1 (Hsa)
- cyp-33C1 (CYtochrome P450 family): implicated via orthology, IEA based on CYP2E1 (Hsa)
- cyp-33C11 (CYtochrome P450 family): implicated via orthology, IEA based on CYP2E1 (Hsa)
- cyp-33C12 (CYtochrome P450 family): implicated via orthology, IEA based on CYP2E1 (Hsa)
- cyp-33C2 (CYtochrome P450 family): implicated via orthology, IEA based on CYP2E1 (Hsa)
- cyp-33C3 (CYtochrome P450 family): implicated via orthology, IEA based on CYP2E1 (Hsa)
- cyp-33C4 (CYtochrome P450 family): implicated via orthology, IEA based on CYP2E1 (Hsa)
- cyp-33C5 (CYtochrome P450 family): implicated via orthology, IEA based on CYP2E1 (Hsa)
- cyp-33C6 (CYtochrome P450 family): implicated via orthology, IEA based on CYP2E1 (Hsa)
- cyp-33C7 (CYtochrome P450 family): implicated via orthology, IEA based on CYP2E1 (Hsa)
- cyp-33C8 (CYtochrome P450 family): implicated via orthology, IEA based on CYP2E1 (Hsa)
- cyp-33C9 (CYtochrome P450 family): implicated via orthology, IEA based on CYP2E1 (Hsa)
- cyp-33D1 (CYtochrome P450 family): implicated via orthology, IEA based on CYP2E1 (Hsa)
- cyp-33D3 (CYtochrome P450 family): implicated via orthology, IEA based on CYP2E1 (Hsa)
- cyp-33E1 (CYtochrome P450 family): implicated via orthology, IEA based on CYP2E1 (Hsa)
- cyp-33E2 (CYtochrome P450 family): implicated via orthology, IEA based on CYP2E1 (Hsa)
- cyp-34A1 (CYtochrome P450 family): implicated via orthology, IEA based on CYP2E1 (Hsa)
- cyp-34A10 (CYtochrome P450 family): implicated via orthology, IEA based on CYP2E1 (Hsa)
- cyp-34A2 (CYtochrome P450 family): implicated via orthology, IEA based on CYP2E1 (Hsa)
- cyp-34A5 (CYtochrome P450 family): implicated via orthology, IEA based on CYP2E1 (Hsa)
- cyp-34A6 (CYtochrome P450 family): implicated via orthology, IEA based on CYP2E1 (Hsa)
- cyp-34A7 (CYtochrome P450 family): implicated via orthology, IEA based on CYP2E1 (Hsa)
- cyp-34A8 (CYtochrome P450 family): implicated via orthology, IEA based on CYP2E1 (Hsa)
- cyp-34A9 (CYtochrome P450 family): implicated via orthology, IEA based on CYP2E1 (Hsa)
- cyp-35A1 (CYtochrome P450 family): implicated via orthology, IEA based on CYP2E1 (Hsa)
- cyp-35A2 (CYtochrome P450 family): implicated via orthology, IEA based on CYP2E1 (Hsa)
- cyp-35A3 (CYtochrome P450 family): implicated via orthology, IEA based on CYP2E1 (Hsa)
- cyp-35A4 (CYtochrome P450 family): implicated via orthology, IEA based on CYP2E1 (Hsa)
- cyp-35A5 (CYtochrome P450 family): implicated via orthology, IEA based on CYP2E1 (Hsa)
- cyp-35B1 (CYtochrome P450 family): implicated via orthology, IEA based on CYP2E1 (Hsa)
- cyp-35B2 (CYtochrome P450 family): implicated via orthology, IEA based on CYP2E1 (Hsa)
- cyp-35B3 (CYtochrome P450 family): implicated via orthology, IEA based on CYP2E1 (Hsa)
- cyp-35C1 (CYtochrome P450 family): implicated via orthology, IEA based on CYP2E1 (Hsa)
- cyp-35D1 (putative cytochrome P450 cyp-35D1): implicated via orthology, IEA based on CYP2E1 (Hsa)
- cyp-36A1 (putative cytochrome P450 CYP36A1): implicated via orthology, IEA based on CYP2E1 (Hsa)
- dach-1 (CYtochrome P450 family): implicated via orthology, IEA based on CYP2E1 (Hsa)
- daf-18 (Phosphatidylinositol 3,4,5-trisphosphate 3-phosphatase and dual-specificity protein phosphatase daf-18): implicated via orthology, IEA based on PTEN (Hsa), Pten (Dme); IEA based on PTEN (Hsa)
- daf-2 (Insulin-like receptor subunit beta;Protein kinase domain-containing protein;receptor protein-tyrosine kinase): implicated via orthology, IEA based on IGF1R (Hsa), InR (Dme)
- dat-1 (Sodium-dependent dopamine transporter): marker via orthology, IEA based on Slc6a3 (Rno)
- ddr-2 (Discoidin domain-containing receptor tyrosine kinase B): marker via orthology, IEA based on DDR1 (Hsa)
- efl-1 (E2F/DP family winged-helix DNA-binding domain-containing protein): marker via orthology, IEA based on E2F3 (Hsa)
- egl-13 (HMG box domain-containing protein;Transcription factor egl-13): implicated via orthology, IEA based on SOX6 (Hsa)
- egl-15 (Myoblast growth factor receptor egl-15;receptor protein-tyrosine kinase): implicated via orthology, IEA based on htl (Dme)
- ensh-1 (Fibrinogen C-terminal domain-containing protein): marker via orthology, IEA based on Angpt2 (Rno)
- ercc-1 (ERCC1-like central domain-containing protein): implicated via orthology, IEA based on ERCC1 (Hsa)
- F11E6.8 (Protein kinase domain-containing protein;Serine-threonine/tyrosine-protein kinase catalytic domain-containing protein): marker via orthology, IEA based on Met (Rno)
- F32H5.1 (Peptidase C1A papain C-terminal domain-containing protein): implicated via orthology, IEA based on Ctsb (Rno)
- F46A8.3 (Galectin): marker via orthology, IEA based on Lgals3 (Rno)
- F49F1.11 (Galectin): marker via orthology, IEA based on Lgals3 (Rno)
- F56A4.3 (GST N-terminal domain-containing protein): implicated via orthology, IEA based on GSTP1 (Hsa)
- F56A4.4 (GST N-terminal domain-containing protein): implicated via orthology, IEA based on GSTP1 (Hsa)
- gfl-1 (YEATS domain-containing protein): marker via orthology, IEA based on Yeats4 (Rno)
- gst-1 (Glutathione S-transferase P): implicated via orthology, IEA based on GSTP1 (Hsa)
- gst-10 (Glutathione S-transferase P 10;glutathione transferase): implicated via orthology, IEA based on GSTM3 (Hsa); IEA based on GSTP1 (Hsa); IEA based on GSTM1 (Hsa)
- gst-23 (Glutathione S-transferase): implicated via orthology, IEA based on GSTP1 (Hsa); IEA based on GSTM1 (Hsa)
- gst-25 (Glutathione S-transferase): implicated via orthology, IEA based on GSTP1 (Hsa)
- gst-41 (glutathione transferase): implicated via orthology, IEA based on GSTP1 (Hsa)
- hda-2 (Putative histone deacetylase 2): marker via orthology, IEA based on HDAC3 (Hsa)
- hmg-1.2 (High mobility group protein 1.2): implicated via orthology, IEA based on Hmgb1 (Rno)
- hsp-3 (Heat shock 70 kDa protein C): marker via orthology, IEA based on HSPA5 (Hsa)
- hsp-4 (Endoplasmic reticulum chaperone BiP homolog;Heat shock 70 kDa protein D): marker via orthology, IEA based on HSPA5 (Hsa)
- idh-1 (Isocitrate dehydrogenase): implicated via orthology, IEA based on IDH1 (Hsa); IEA based on IDP1 (Sce), IDP2 (Sce)
- idh-2 (Isocitrate dehydrogenase): implicated via orthology, IEA based on IDP1 (Sce), IDP2 (Sce)
- lec-7 (putative galaptin lec-7): marker via orthology, IEA based on Lgals3 (Rno)
- lec-8 (putative galaptin lec-8): marker via orthology, IEA based on Lgals3 (Rno)
- let-23 (Receptor tyrosine-protein kinase let-23;receptor protein-tyrosine kinase): marker via orthology, IEA based on EGFR (Hsa) | implicated via orthology, IEA based on EGFR (Hsa), ERBB2 (Hsa), Egfr (Dme), Egfr (Rno)
- let-363 (Target of rapamycin homolog): marker via orthology, IEA based on MTOR (Hsa)
- let-60 (Ras protein let-60): implicated via orthology, IEA based on Hras (Mmu), Ras85D (Dme) | marker via orthology, IEA based on KRAS (Hsa)
- lig-4 (DNA ligase IV): implicated via orthology, IEA based on LIG4 (Hsa)
- lin-45 (Raf homolog serine/threonine-protein kinase): implicated via orthology, IEA based on Raf (Dme) | marker via orthology, IEA based on ARAF (Hsa)
- mek-2 (Dual specificity mitogen-activated protein kinase kinase mek-2): implicated via orthology, IEA based on MAP2K1 (Hsa)
- met-2 (Histone-lysine N-methyltransferase met-2): marker via orthology, IEA based on SETDB1 (Hsa)
- ndrr-1 (Protein NDRG3): marker via orthology, IEA based on NDRG4 (Hsa)
- ndrr-2 (NDRG family member Related): marker via orthology, IEA based on NDRG4 (Hsa)
- pcm-1 (Protein-L-isoaspartate O-methyltransferase): marker via orthology, IEA based on Pcmt1 (Rno)
- pgp-1 (Multidrug resistance protein pgp-1): implicated via orthology, IEA based on Abcb1b (Rno)
- pgp-12 (P-GlycoProtein related): implicated via orthology, IEA based on Abcb1b (Rno)
- pgp-14 (P-glycoprotein 14): implicated via orthology, IEA based on Abcb1b (Rno)
- pgp-2 (ABC-type xenobiotic transporter): implicated via orthology, IEA based on Abcb1b (Rno)
- pgp-3 (Multidrug resistance protein pgp-3): implicated via orthology, IEA based on Abcb1b (Rno)
- pgp-4 (P-GlycoProtein related): implicated via orthology, IEA based on Abcb1b (Rno)
- pgp-5 (P-GlycoProtein related): implicated via orthology, IEA based on Abcb1b (Rno)
- pgp-6 (P-GlycoProtein related): implicated via orthology, IEA based on Abcb1b (Rno)
- pgp-7 (P-GlycoProtein related): implicated via orthology, IEA based on Abcb1b (Rno)
- pgp-8 (P-GlycoProtein related): implicated via orthology, IEA based on Abcb1b (Rno)
- pgp-9 (P-GlycoProtein related): implicated via orthology, IEA based on Abcb1b (Rno)
- pkc-2 (Protein kinase C;Protein kinase C-like 2): implicated via orthology, IEA based on PRKCA (Hsa)
- pkc-3 (Protein kinase C-like 3): implicated via orthology, IEA based on aPKC (Dme)
- plr-1 (putative E3 ubiquitin-protein ligase plr-1): marker via orthology, IEA based on RNF43 (Hsa)
- pole-1 (DNA polymerase epsilon catalytic subunit): implicated via orthology, IEA based on POL2 (Sce)
- pvf-1 (Platelet-derived growth factor (PDGF) family profile domain-containing protein): implicated via orthology, IEA based on PDGFA (Hsa), PDGFB (Hsa) | marker via orthology, IEA based on PDGFB (Hsa)
- qns-1 (Glutamine-dependent NAD(+) synthetase;NAD/GMP synthase domain-containing protein): implicated via orthology, IEA based on NADSYN1 (Hsa)
- rbr-2 (Lysine-specific demethylase rbr-2): implicated via orthology, IEA based on KDM5B (Hsa) | marker via orthology, IEA based on KDM5B (Hsa)
- rme-2 (EGF-like domain-containing protein): implicated via orthology, IEA based on EGF (Hsa)
- shc-1 (SHC-transforming protein homolog 1): implicated via orthology, IEA based on SHC3 (Hsa)
- sphk-1 (Sphingosine kinase 1): marker via orthology, IEA based on Sphk1 (Rno)
- srp-2 (Serpin domain-containing protein): marker via orthology, IEA based on SERPINE1 (Hsa)
- srp-8 (Serpin domain-containing protein): marker via orthology, IEA based on SERPINE1 (Hsa)
- swsn-9 (Bromo domain-containing protein): marker via orthology, IEA based on BRD7 (Hsa)
- tes-1 (uncharacterized protein): implicated via orthology, IEA based on TES (Hsa)
- unc-43 (Calcium/calmodulin-dependent protein kinase II association-domain domain-containing protein;Calcium/calmodulin-dependent protein kinase type II): marker via orthology, IEA based on CAMK2A (Hsa)
- unc-57 (Endophilin-A homolog): implicated via orthology, IEA based on SH3GL1 (Hsa), Sh3gl1 (Rno) | marker via orthology, IEA based on SH3GL1 (Hsa)
- ver-1 (Protein ver-1): marker via orthology, IEA based on KDR (Hsa)
- ver-3 (Tyrosine-protein kinase receptor ver-3): marker via orthology, IEA based on KDR (Hsa)
- ver-4 (Tyrosine-protein kinase receptor ver-4): marker via orthology, IEA based on KDR (Hsa)
- W07B8.4 (Peptidase C1A papain C-terminal domain-containing protein): implicated via orthology, IEA based on Ctsb (Rno)
- wdr-62 (Cep57 centrosome microtubule-binding domain-containing protein;Protein kinase domain-containing protein;WD Repeat protein;WD_REPEATS_REGION domain-containing protein): implicated via orthology, IEA based on Wdr62 (Dme)
- xnp-1 (Transcriptional regulator ATRX homolog): implicated via orthology, IEA based on ATRX (Hsa)
- xpd-1 (General transcription and DNA repair factor IIH helicase subunit XPD): implicated via orthology, IEA based on ERCC2 (Hsa)
- xpg-1 (XPG (Xeroderma Pigmentosum group G) DNA repair gene homolog): implicated via orthology, IEA based on ERCC5 (Hsa)
- Y110A7A.9 (WD repeat-containing protein 11;WD_REPEATS_REGION domain-containing protein): implicated, ISO PMID:21647448
- Y45G12C.3 (GST N-terminal domain-containing protein): implicated via orthology, IEA based on GSTP1 (Hsa)
- zig-4 (Zwei Ig domain protein zig-4): marker via orthology, IEA based on CNTN2 (Hsa)
- zmp-5 (Peptidase metallopeptidase domain-containing protein): marker via orthology, IEA based on Mmp2 (Rno)
- zyg-8 (Serine/threonine-protein kinase zyg-8): marker via orthology, IEA based on DCX (Hsa)

Further genes annotated to more specific terms (104):
- C27A7.3 (Ectonucleotide pyrophosphatase/phosphodiesterase C27A7.1;Ectonucleotide pyrophosphatase/phosphodiesterase C27A7.3)
- sta-1 (Signal transducer and activator of transcription 1)
- toe-1 (HEAT repeat-containing protein 1 homolog)
- laf-1 (ATP-dependent RNA helicase laf-1)
- fubl-1 (K Homology domain-containing protein)
- tbb-2 (Tubulin beta-2 chain)
- ptc-1 (Protein patched homolog 1;SSD domain-containing protein)
- chil-17 (GH18 domain-containing protein)
- ncam-1 (NCAM (neural cell adhesion molecule) homolog)
- lgl-1 (Lethal giant larvae homologue 2 domain-containing protein)
- his-71 (Histone H3.3 type 1)
- unc-104 (Kinesin-like protein unc-104)
- cht-1 (putative endochitinase)
- hmp-2 (Armadillo/beta-catenin-like repeat protein;Beta-catenin-like protein hmp-2)
- C54G4.4 (Sushi, von Willebrand factor type A, EGF and pentraxin domain-containing protein 1)
- his-72 (Histone H3.3 type 2)
- bec-1 (Beclin homolog)
- F01G10.10 (BPI2 domain-containing protein)
- dbl-1 (Protein dbl-1)
- zmp-6 (Peptidase metallopeptidase domain-containing protein)
- frh-1 (Frataxin, mitochondrial)
- shw-1 (BTB domain-containing protein)
- gldi-7 (Sodium/potassium-transporting ATPase subunit beta-1-interacting protein)
- shw-3 (BTB domain-containing protein)
- daf-41 (Co-chaperone protein daf-41)
- chil-8 (GH18 domain-containing protein)
- cec-1 (Chromo domain-containing protein cec-1)
- enpp-1 (Ectonucleotide pyrophosphatase/phosphodiesterase C27A7.1;NUC domain-containing protein)
- lin-28 (Protein lin-28)
- F59F5.3 (Protein kinase domain-containing protein)
- nex-3 (Annexin)
- fubl-2 (K Homology domain-containing protein)
- chil-15 (GH18 domain-containing protein)
- ceh-17 (Homeobox protein ceh-17)
- del-1 (Amiloride-sensitive sodium channel subunit alpha;Degenerin del-1)
- ced-3 (Cell death protein 3 subunit p17)
- tbb-1 (Tubulin beta chain)
- C55C3.1 (BPI2 domain-containing protein)
- lgg-2 (Protein lgg;Protein lgg-2)
- ned-8 (Ubiquitin-like protein NEDD8)
- chil-18 (GH18 domain-containing protein)
- pha-4 (Defective pharyngeal development protein 4)
- mre-11 (Double-strand break repair protein mre-11)
- ptc-3 (Protein patched homolog 3)
- hif-1 (Hypoxia-inducible factor 1;PAS domain-containing protein)
- ben-1 (Tubulin beta chain)
- egl-21 (Carboxypeptidase E)
- gpd-2 (Glyceraldehyde-3-phosphate dehydrogenase 2)
- C06E8.5 (Lipid-binding serum glycoprotein C-terminal domain-containing protein)
- egl-36 (Potassium voltage-gated channel protein egl-36)
- jmjd-2 (Lysine-specific demethylase 4)
- dep-1 (Receptor-type tyrosine-protein phosphatase dep-1)
- apr-1 (Adenomatous polyposis coli protein;Adenomatous polyposis coli protein-related protein 1)
- met-1 (Histone-lysine N-methyltransferase)
- eef-2 (Elongation factor 2)
- sek-1 (Dual specificity mitogen-activated protein kinase kinase sek-1)
- usp-33 (Ubiquitin carboxyl-terminal hydrolase)
- chil-2 (GH18 domain-containing protein)
- lat-1 (Latrophilin-like protein 1)
- vbh-1 (RNA helicase)
- lbp-5 (Fatty acid-binding protein homolog 5)
- lbp-8 (Fatty acid-binding protein homolog 8)
- chil-11 (GH18 domain-containing protein)
- unc-8 (Degenerin unc-8)
- snr-6 (putative small nuclear ribonucleoprotein E)
- gpd-4 (Glyceraldehyde-3-phosphate dehydrogenase 4)
- metr-1 (putative methionine synthase)
- T19C3.5 (LBP/BPI/CETP family protein)
- scd-2 (ALK tyrosine kinase receptor homolog scd-2)
- lbp-6 (Fatty acid-binding protein homolog 6)
- lad-2 (Ig-like domain-containing protein;Neuroglian)
- chil-24 (GH18 domain-containing protein)
- mtp-18 (Mitochondrial fission process protein 1)
- del-4 (Amiloride-sensitive sodium channel)
- mec-10 (Degenerin mec-10)
- gpd-3 (Glyceraldehyde-3-phosphate dehydrogenase 3)
- let-526 (ARID domain-containing protein)
- fubl-3 (K Homology domain-containing protein)
- mec-4 (Degenerin mec-4)
- cpb-3 (Cytoplasmic polyadenylation element-binding protein 3)
- K03B8.6 (uncharacterized protein)
- fubl-4 (K Homology domain-containing protein)
- arr-1 (Beta-arrestin arr-1)
- rpl-35A (Large ribosomal subunit protein eL33)
- tbb-4 (Tubulin beta-4 chain)
- ndk-1 (Nucleoside diphosphate kinase)
- srp-7 (Serpin domain-containing protein)
- rpl-5 (Large ribosomal subunit protein uL18)
- srp-6 (Serpin domain-containing protein)
- amx-1 (Lysine-specific histone demethylase 1B homolog)
- ced-9 (Apoptosis regulator ced-9)
- lbp-7 (Fatty acid-binding protein homolog 7)
- usp-3 (Ubiquitin carboxyl-terminal hydrolase)
- mpk-1 (Mitogen-activated protein kinase mpk-1)
- gpd-1 (Glyceraldehyde-3-phosphate dehydrogenase 1)
- C05C9.1 (BPI2 domain-containing protein)
- agt-1 (Methylated-DNA--protein-cysteine methyltransferase)
- elpc-1 (Elongator complex protein 1)
- mes-2 (Histone-lysine N-methyltransferase mes-2)
- rtel-1 (Regulator of telomere elongation helicase 1 homolog)
- arx-1 (Actin-related protein 3)
- chil-23 (GH18 domain-containing protein)
- mec-7 (Tubulin beta-1 chain)
- chil-13 (GH18 domain-containing protein)
